GO term: RNA stem-loop binding
Species: Canis lupus familiaris
Database: Gene Ontology annotations
Description: Binding to a stem-loop in an RNA molecule. An RNA stem-loop is a secondary RNA structure consisting of a double-stranded RNA (dsRNA) stem and a terminal loop.
Identifier: GO:0035613
Synonyms: RNA hairpin binding; RNA hairpin loop binding
Parent terms: is a RNA binding
Aspect: molecular function
Evidence codes: IBA biological aspect of ancestor; IEA electronic annotation

Genes annotated directly (2):
- RC3H1 (ring finger and CCCH-type domains 1): enables, IBA; IEA
- RC3H2 (ring finger and CCCH-type domains 2): enables, IBA; IEA

Genes annotated directly: enables, IEA (7):
CSDE1, DAZAP1, DDX56, DHX9, EPRS1, LARP6, METTL16
